Compound: VITAMIN A PALMITATE
Species: Homo sapiens
Database: Probes & Drugs

Targets (4):
- ADORA3 (adenosine A3 receptor): biochemical pActivity 4.94
- TGR: biochemical pActivity 4.3
- ALDH1A1 (aldehyde dehydrogenase 1 family member A1): biochemical pActivity 4.4
- RORC (RAR related orphan receptor C): biochemical pActivity 5.2
